Organism: Mus musculus
Source: MSigDB 2026.2.Mm, GO biological process

Members (12):
- Atg5 (autophagy related 5)
- Nkx2-6 (NK2 homeobox 6)
- Lmna (lamin A)
- Prox1 (prospero homeobox 1)
- Myh10 (myosin, heavy polypeptide 10, non-muscle)
- Ccnb1 (cyclin B1)
- Nkx2-5 (NK2 homeobox 5)
- Cdk1 (cyclin dependent kinase 1)
- Pitx2 (paired-like homeodomain transcription factor 2)
- Bmp10 (bone morphogenetic protein 10)
- Hey2 (hairy/enhancer-of-split related with YRPW motif 2)
- Fhl2 (four and a half LIM domains 2)

Gene set: GOBP_VENTRICULAR_CARDIAC_MUSCLE_CELL_DEVELOPMENT
ventricular cardiac muscle cell development
Exact source: GO:0055015
